GOLGA8K (Homo sapiens): relations recorded in curated interaction databases

GOLGA8K interacts with NKAPD1 (BioGRID) [PMID 32296183]; OR52E6 (BioGRID) [PMID 32296183].